SLC7A11-AS1
Homo sapiens, miEAA, NPInter mature

microRNAs (3):
- hsa-miR-501-3p
- hsa-miR-539-3p
- hsa-miR-502-5p
